# platelet dense granule organization

Organism: Macaca mulatta
Source: Gene Ontology annotations
Aspect: biological process
Evidence codes: IBA biological aspect of ancestor; IEA electronic annotation

A process that is carried out at the cellular level which results in the assembly, arrangement of constituent parts, or disassembly of a platelet dense granule. A platelet dense granule is an electron-dense granule occurring in blood platelets that stores and secretes adenosine nucleotides and serotonin. They contain a highly condensed core consisting of serotonin, histamine, calcium, magnesium, ATP, ADP, pyrophosphate and membrane lysosomal proteins.

Genes annotated directly (1):
- DTNBP1 (dystrobrevin binding protein 1): involved in, IBA

Genes annotated directly: involved in, IEA (4):
- ABCA1 (ATP binding cassette subfamily A member 1)
- BLOC1S6 (biogenesis of lysosomal organelles complex 1 subunit 6)
- SLC35D3 (solute carrier family 35 member D3)
- UNC13D (unc-13 homolog D)

Identifier: GO:0060155
Synonyms: platelet dense granule organisation
Parent terms: is a secretory granule organization
